Organism: Xenopus tropicalis
Source: Gene Ontology annotations
Aspect: biological process
Evidence codes: IBA biological aspect of ancestor

Genes annotated directly: involved in, IBA (7):
cd80 cd86 hhla2 LOC100489320 LOC100496873 LOC101731191 pdcd1lg2

Further genes annotated to more specific terms (2):
- igf2 (insulin like growth factor 2)
- igf3 (insulin-like growth factor 3)

GO term: positive regulation of T cell proliferation
Any process that activates or increases the rate or extent of T cell proliferation.
Identifier: GO:0042102
Synonyms: positive regulation of T lymphocyte proliferation; positive regulation of T-lymphocyte proliferation; up regulation of T cell proliferation; up-regulation of T cell proliferation; upregulation of T cell proliferation
Parent terms: is a regulation of T cell proliferation; is a positive regulation of lymphocyte proliferation; is a positive regulation of T cell activation
Regulates: positively regulates T cell proliferation
Child terms with annotated genes: positive regulation of activated T cell proliferation (2)
